# steroid 7-alpha-hydroxylase activity

Organism: Mus musculus
Source: Gene Ontology annotations
Aspect: molecular function
Evidence codes: IDA direct assay; IEA electronic annotation

Catalysis of the reaction: a steroid + AH2 + O2 = 7-alpha-hydroxysteroid + H2O.

Genes annotated directly (2):
- Cyp39a1 (cytochrome P450, family 39, subfamily a, polypeptide 1): enables, IDA PMID:10748047
- Cyp7b1 (cytochrome P450, family 7, subfamily b, polypeptide 1): enables, IEA

Further genes annotated to more specific terms (2):
Cyp27a1 Cyp7a1

Identifier: GO:0008387
Parent terms: is a steroid hydroxylase activity; is a oxidoreductase activity, acting on paired donors, with incorporation or reduction of molecular oxygen
Child terms with annotated genes: cholesterol 7-alpha-monooxygenase activity (2); 24S-hydroxycholesterol 7-alpha-hydroxylase activity (3); 25-hydroxycholesterol 7-alpha-hydroxylase activity (1)
